Term: dopamine transporter deficiency syndrome
Species: Homo sapiens
Database: DISEASES (Jensen lab), knowledge channel; confidence from 1 to 5
Description: A movement disease characterized by parkinsonism-dystonia including tremor, progressive bradykinesia, and dystonic posturing that has material basis in mutation in the SLC6A3 gene on chromosome 5p15.33.
Identifier: DOID:0070487
Synonyms: DTDS; Parkinsonism-Dystonia, Infantile; PKDYS
Parent terms: is a autosomal genetic disease; is a Parkinson's disease; is a dystonia

Genes annotated directly (1):
- SLC6A3 (solute carrier family 6 member 3): confidence 5, MedlinePlus
